Organism: Mus musculus
Source: miEAA, GO Annotations indirect mature

microRNAs (3):
mmu-miR-155-5p, mmu-miR-5101, mmu-miR-694

microRNA set: cell junction maintenance (GO:0034331)
